# autosomal dominant limb-girdle muscular dystrophy

Organism: Drosophila melanogaster
Source: Alliance of Genome Resources disease annotations
Evidence codes: IEA electronic annotation

A limb-girdle muscular dystrophy that has material basis in autosomal dominant inheritance.

Associated genes (2):
- CalpA (Calpain-A): implicated via orthology, IEA based on CAPN3 (Hsa)
- CalpB (Calpain-B): implicated via orthology, IEA based on CAPN3 (Hsa)

Further genes annotated to more specific terms (11):
- mrj (mrj)
- msi (musashi)
- LamC (Lamin C)
- sqd (squid)
- sls (sallimus)
- DnaJ-1 (DnaJ-like-1)
- CG5001 (uncharacterized protein)
- Tnpo-SR (Transportin-Serine/Arginine rich)
- Lam (Lamin)
- CG2887 (uncharacterized protein)
- Rbp6 (RNA-binding protein 6)

Identifier: DOID:0110273
Parent terms: is a autosomal dominant disease; is a limb-girdle muscular dystrophy
Child terms with annotated genes: autosomal dominant Emery-Dreifuss muscular dystrophy 2 (2); myofibrillar myopathy 3 (1); autosomal dominant limb-girdle muscular dystrophy type 2 (1); autosomal dominant limb-girdle muscular dystrophy type 1 (4); autosomal dominant limb-girdle muscular dystrophy type 3 (3)
